Organism: Dictyostelium discoideum
Source: Gene Ontology annotations
Aspect: molecular function
Evidence codes: IEA electronic annotation

Genes annotated directly (2):
- ionA (ATPase, P-type cation exchange, alpha subunit): enables, IEA
- DDB_G0267924 (Na+/K+ ATPase): enables, IEA

GO term: P-type potassium transmembrane transporter activity
Enables the transfer of a solute or solutes from one side of a membrane to the other according to the reaction: ATP + H2O + K+(out) = ADP + phosphate + K+(in).
Identifier: GO:0008556
Synonyms: ATP-dependent potassium transmembrane transporter activity; K+-transporting ATPase activity; potassium transmembrane transporter activity, phosphorylative mechanism; potassium transporting ATPase activity; potassium-transporting ATPase activity; potassium-uptake-ATPase activity
Parent terms: is a potassium ion transmembrane transporter activity; is a P-type ion transporter activity; is a ATPase-coupled monoatomic cation transmembrane transporter activity
Child terms with annotated genes: P-type sodium:potassium-exchanging transporter activity (1)
